Phenotype: sensitive to cerulenin
Species: Schizosaccharomyces pombe
Database: PomBase single-locus phenotype annotations
Description: A phenotype observed in the vegetative growth phase of the life cycle in which cells show increased sensitivity to cerulenin. Cells stop growing (and may die) at a concentration of cerulenin that allows wild type cells to grow.
Identifier: FYPO:0002237
Synonyms: hypersensitive to cerulenin; sensitive to cerulenin during vegetative growth
Parent terms: is a increased sensitivity to chemical during vegetative growth

Genes whose perturbation gives this phenotype (13):
- hmt1 (vacuolar phytochelatin and glutathione S-conjugate ABC family transmembrane transporter Hmt1): hmt1delta (deletion, cell growth assay) PMID:16849797
- pdr1 (ABC transmembrane transporter Pdr1): pdr1delta (deletion, cell growth assay) PMID:16849797
- mam1 (M-factor transmembrane transporter Mam1): mam1delta (deletion, cell growth assay) PMID:16849797
- abc4 (vacuolar phytochelatin and glutathione S-conjugate ABC family transmembrane transporter Abc4): abc4delta (deletion, cell growth assay) PMID:16849797
- apq12 (nuclear membrane organization protein Apq12): apq12delta (deletion, microscopy) PMID:22042620
- bfr1 (plasma membrane brefeldin A efflux transporter Bfr1): bfr1delta (deletion, cell growth assay) PMID:16849797
- ptl1 (triacylglycerol lipase Ptl1): ptl1delta (deletion, cell growth assay) PMID:22592553
- ptl3 (triacylglycerol lipase): ptl3delta (deletion, cell growth assay) PMID:22592553
- abc3 (multi drug resistance-associated protein abc3): abc3delta (deletion, cell growth assay) PMID:16849797; abc3delta (deletion, cell growth assay) PMID:19915076
- ptl2 (triacylglycerol lipase): ptl2delta (deletion, cell growth assay) PMID:22592553
- mdl1 (peptide-transporting ATPase): mdl1delta (deletion, cell growth assay) PMID:16849797
- abc1 (ABC transmembrane transporter Abc1/Ybt1): abc1delta (deletion, cell growth assay) PMID:16849797
- brr6 (nuclear envelope protein Brr6/Brl1): brr6.ts8 (amino_acid_mutation, Not assayed or wild type, microscopy) PMID:22042620
